Juvenile primary lateral sclerosis
Homo sapiens, Enrichr library Rare Diseases AutoRIF ARCHS4 Predictions

Set type: genes associated with a disease
Resource: https://amp.pharm.mssm.edu/geneshot/

Genes (200):
ACIN1, AHCY, AK2, ALYREF, ANP32B, ATAD3A, ATXN2L, C1QBP, CAD, CCAR2, CCDC86, CCT3, CCT4, CCT7, CDC20, CDC25A, CDCA5, CHD4, CHERP, CPSF7, CTPS1, DAZAP1, DCAF15, DDX54, DHFR,
DHX37, DHX9, DNAJC11, E2F1, EEF2, EIF3B, EIF3C, EIF4G1, EIF4H, EIF5A, ERH, FBL, FEN1, FKBP4, FUBP3, GANAB, GATAD2A, GCN1, HCFC1, HDGF, HIRA, HNRNPA1, HNRNPA2B1, HNRNPA3, HNRNPAB,
HNRNPC, HNRNPD, HNRNPF, HNRNPK, HNRNPL, HNRNPM, HNRNPU, HNRNPUL1, HSPD1, ICMT, ILF3, IMPDH2, INCENP, IPO4, KHDRBS1, KHSRP, KIFC1, KPNB1, LARP1, LIG1, LMNB1, LMNB2, LONP1, LRRC59, LSM4,
MAZ, MCM2, MCM3, MCM4, MCM5, MCM7, MDC1, MRPL12, MRPL37, MRPS34, MTA1, MTHFD1, MYBBP1A, MYBL2, NACC1, NCAPD2, NCAPG2, NME2, NOC2L, NOLC1, NONO, NOP14, NPM3, NSUN2, NUP188,
NUP205, NUP210, PA2G4, PABPC1, PAICS, PARP1, PDAP1, PDCD11, PES1, PFAS, PGAM1, PHB1, PLK1, POLD1, POLR2A, POLRMT, POM121, PPIA, PPM1G, PPP5C, PRKCSH, PRMT1, PRMT5, PRPF19, PRPF8,
PRPS1, PRRC2A, PSMD3, PSME3, PTBP1, QSOX2, RAC3, RANBP1, RANGAP1, RAVER1, RCC2, RNF40, RPL12, RPL22, RPL29, RPL4, RPL7A, RPL8, RPS10, RPS17, RPS2, RPSA, RRP1B, RRS1, SAFB,
SENP3, SERBP1, SF1, SF3A1, SF3B4, SFPQ, SMARCC1, SMARCD1, SMG5, SMPD4, SND1, SNRNP200, SNRPA, SNRPB, SPAG5, SRM, SRRT, SRSF1, SRSF2, SSRP1, STIP1, TACC3, TAF15, TCF3, TCOF1,
TFDP1, THOP1, TKT, TOMM20, TOMM40, TRAP1, TRIM28, TTLL12, TUFM, TYMS, U2AF2, UBA1, UBAP2L, UBE2S, UBTF, USP5, VARS1, VCP, WDR5, WDR77, XPOT, XRCC6, YARS1, YBX1, ZMYND19
